# PMC7299312-pgen.1008601.s017.xlsx-Endo I DM DE association-Unnamed 7 DMPK

Organism: Homo sapiens
Source: Enrichr library Rummagene kinases
Set type: gene sets mined from supplementary tables of open-access papers
Resource: https://rummagene.com/

Genes (17):
- RBFOX1 (RNA binding fox-1 homolog 1)
- MYT1L (myelin transcription factor 1 like)
- PCDHA3 (protocadherin alpha 3)
- PCDHGB2 (protocadherin gamma subfamily B, 2)
- KRT71 (keratin 71)
- PCDHGA2 (protocadherin gamma subfamily A, 2)
- SGCE (sarcoglycan epsilon)
- PTPRN2 (protein tyrosine phosphatase receptor type N2)
- PCDHA1 (protocadherin alpha 1)
- IFRD1 (interferon related developmental regulator 1)
- PCDHA5 (protocadherin alpha 5)
- MCF2L (MCF.2 cell line derived transforming sequence like)
- LEMD3 (LEM domain containing 3)
- STARD13 (StAR related lipid transfer domain containing 13)
- CLCN5 (Cl-/H+ antiporter 5)
- ABLIM3 (actin binding LIM protein family member 3)
- MEIS2 (Meis homeobox 2)

Study: PMC7299312
